# formation of translation preinitiation complex

Organism: Sus scrofa
Source: Gene Ontology annotations
Aspect: biological process
Evidence codes: IBA biological aspect of ancestor; IEA electronic annotation

The joining of the small ribosomal subunit, ternary complex, and mRNA.

Genes annotated directly (5):
- LOC100624149 (eukaryotic translation initiation factor 2 subunit 3): involved in, IBA
- EIF2S3B: involved in, IBA
- EIF2D (eukaryotic translation initiation factor 2D): involved in, IEA
- DENR (density regulated re-initiation and release factor): involved in, IEA
- EIF2S2 (eukaryotic translation initiation factor 2 subunit beta): involved in, IBA

Identifier: GO:0001731
Synonyms: formation of translation pre-initiation complex; translation preinitiation complex assembly
Parent terms: is a protein-RNA complex assembly; part of cytoplasmic translational initiation
